microRNA set: PIK3R2
Species: Homo sapiens
Database: miEAA, miRTarBase mature

microRNAs (25):
hsa-miR-93-5p, hsa-miR-4430, hsa-miR-564, hsa-miR-126-3p, hsa-miR-552-3p, hsa-miR-30a-5p, hsa-miR-4482-5p, hsa-miR-5693, hsa-miR-504-3p, hsa-miR-3135b, hsa-miR-133a-3p, hsa-miR-6499-3p, hsa-miR-3652, hsa-miR-30d-5p, hsa-miR-1295b-5p, hsa-miR-143-5p, hsa-miR-891a-3p, hsa-miR-6728-3p, hsa-miR-30c-5p, hsa-miR-1912-3p, hsa-miR-5591-3p, hsa-miR-122-5p, hsa-miR-5698, hsa-miR-3130-5p, hsa-miR-296-3p
